# Aortic Aneurysm, Thoracic

Organism: Homo sapiens
Source: DisGeNET, all sources
Class: Disease or Syndrome

Score 0.3 or more (7):
MMP2, MMP9, FBN1, ACTA2, TGFBR2, TGFB2, ROBO4

Score 0.1 to 0.3 (7):
- ADAM17 (ADAM metallopeptidase domain 17)
- ADAM10 (ADAM metallopeptidase domain 10)
- PRKG1 (protein kinase cGMP-dependent 1)
- MFAP5 (microfibril associated protein 5)
- ANKRD44 (ankyrin repeat domain 44)
- CDKN2B-AS1 (CDKN2B and CDKN2A antisense cis and trans regulatory RNA 1)
- ANKRD44-IT1 (ANKRD44 intronic transcript 1)

Score below 0.1, mostly text-mined (27):
MYH11, ACTB, AGT, ELN, LOX, SMAD4, ACR, BGN, FLNA, IL1B, IL6, LTBP3, SMAD3, MYLK, NOTCH1, SERPINE1, SERPINE2, PRKCB, S100A12, THBS1, TNF, VEGFA, KLF4, ARHGAP18, MIR21,
MIR574, HOTAIR

UMLS: C0162872
